amino acid kinase activity
Xenopus tropicalis, Gene Ontology annotations

Catalysis of the transfer of a phosphate group, usually from ATP, to an amino acid substrate.

Identifier: GO:0019202
Parent terms: is a kinase activity
Child terms with annotated genes: glutamate 5-kinase activity (1); hydroxylysine kinase activity (1)
Aspect: molecular function
Evidence codes: IBA biological aspect of ancestor

Genes annotated directly (1):
- hykk (hydroxylysine kinase): enables, IBA

Further genes annotated to more specific terms (1):
aldh18a1
